Organism: Drosophila melanogaster
Source: FlyBase gene groups

Members (10):
- CG7900 (uncharacterized protein)
- CG7910 (uncharacterized protein)
- CG1309 (uncharacterized protein)
- Hydr2 (alpha/beta hydrolase2)
- CG15111 (uncharacterized protein)
- Hsl (Hormone-sensitive lipase)
- CG5191 (uncharacterized protein)
- CG8839 (uncharacterized protein)
- Hydr1 (alpha/beta hydrolase 1)
- CG5112 (uncharacterized protein)

Gene group: Acylglycerol lipases (AGLP)
Identifier: FBgg0001376
Parent terms: subgroup of Carboxylic ester hydrolases (CEBH)
